ectodermal dysplasia, ectrodactyly, and macular dystrophy syndrome
Homo sapiens, Rat Genome Database disease ontology annotations

An ectodermal dysplasia characterized by ectodermal dysplasia, ectrodactyly, and macular dystrophy that has material basis in homozygous or compound heterozygous mutation in the CDH3 gene on chromosome 16q22.1.

Identifier: DOID:0111649
Synonyms: ectodermal dysplasia, ectrodactyly, and macular dystrophy; ectodermal dysplasia-ectrodactyly-macular dystrophy; ectodermal dysplasia-ectrodactyly-macular dystrophy syndrome; EEMS; EEM Syndrome
Parent terms: is a autosomal recessive disease; is a ectodermal dysplasia; is a macular degeneration; is a Congenital Hand Deformities
Evidence codes: EXP inferred from experiment; IAGP association of genotype and phenotype

Genes annotated directly (1):
- CDH3 (cadherin 3): EXP from CTD; IAGP from ClinVar; IAGP from OMIM; 3 more
